Organism: Homo sapiens
Source: Enrichr library DisGeNET
Set type: genes associated with a disease
Resource: https://www.disgenet.org

Genes (19):
- PDE4A (phosphodiesterase 4A)
- HIF1A (hypoxia inducible factor 1 subunit alpha)
- SETD2 (SET domain containing 2, histone lysine methyltransferase)
- PARP1 (poly(ADP-ribose) polymerase 1)
- PDE5A (phosphodiesterase 5A)
- SMAD2 (SMAD family member 2)
- WNT2 (Wnt family member 2)
- CCL2 (C-C motif chemokine ligand 2)
- CCND1 (cyclin D1)
- HDAC2 (histone deacetylase 2)
- SERPINA1 (serpin family A member 1)
- TGFB1 (transforming growth factor beta 1)
- TSPO (translocator protein)
- SERPINE1 (serpin family E member 1)
- HDAC9 (histone deacetylase 9)
- CHRM3 (cholinergic receptor muscarinic 3)
- SMAD3 (SMAD family member 3)
- ADA (adenosine deaminase)
- SMAD7 (SMAD family member 7)

Gene list: Peyronie Disease
